Organism: Homo sapiens
Source: Harmonizome
Gene-phenotype associations sourced from curated repositories, GWAS catalogues, animal models and the scientific literature

KANSL1, POR, TRPS1 (Pear-Shaped Nose)
PPARG (Diabetes Mellitus; A metabolic disorder characterized by abnormally high blood sugar levels due to diminished production of insulin or insulin resistance/desensitization.. A heterogeneous group of disorders characterized by HYPERGLYCEMIA and GLUCOSE INTOLERANCE. (Experimental Factor Ontology, EFO_0000400))
CYP2D6, GCH1, NPY, NTS, PDE8B (Catatonic Rigidity)
CDH5, CTNNB1, JUP (No-Reflow Phenomenon)
CNBP, IGFALS (Insulin Insensitivity; Decreased sensitivity toward insulin. (Human Phenotype Ontology, HP_0008189))
CYP2D6 (Afterbirth Pain)
CD38 (Intermittent Pain)
CA2, GNAS, SOST, STX16, TGFB1, TNFSF11 (Diaphyseal Sclerosis; An elevation in bone density in one or more diaphyses. Sclerosis is normally detected on a radiograph as an area of increased opacity. (Human Phenotype Ontology, HP_0003034))
NBN (Progressive Vitiligo)
PANK2, PIGL (Physical Aggression)
CSF3, GNRH1, IFNA2, IL6, OXT (Bilateral Headache)
L1CAM, MSL3, SOD1, TTC19 (Gait, Broadened)
AQP1, C5AR1, GC, HLA-DRA, NOS2, TNF (Endotoxic Shock)
RAI1 (Menstrual Symptoms)
SOX17 (Teratogenesis)
SPHK1, TNF (Peripheral Neuralgia)
EGFR (Recurrent Bronchiolitis)
GNB3 (Mild Myopia)
PRL (Pathological Gynecomastia)
PRR12 (Stellate Iris)
OPHN1, POLA1 (Intellectual Disability; A specific developmental disorder that involves significant limitations both in mental functioning and in adaptive behavior such as communicating, taking care of him or herself, and social skills. (Human Disease Ontology, DOID_1059))
L1CAM, MSL3, SOD1, TTC19 (Gait, Hemiplegic)
ITPR2 (Generalized Anhidrosis)
TMPRSS15 (Hypoproteinemic Edema; An abnormal accumulation of fluid beneath the skin, or in one or more cavities of the body because of decreased osmotic pressure of plasma (hypoproteinemia). (Human Phenotype Ontology, HP_0007609))
KIF1A (Cerebellar Atrophy; Atrophy (wasting) of the cerebellum. (Human Phenotype Ontology, HP_0001272))
CKAP2L, FLNA (Frontal Hirsutism; Excessive amount of hair growth on forehead. (Human Phenotype Ontology, HP_0011335))
CHRNG (Neck Pterygia; Pterygia affecting the neck. (Human Phenotype Ontology, HP_0009759))
HBA1, HBA2, HBG2 (Central Cyanosis)
ALB (Pharyngocutaneous Fistula)
CACNA1D, KCNJ5, LMNA, SCN10A (Auriculo-Ventricular Dissociation)

Collection: DisGeNET Gene-Phenotype Associations
